# TE14

Organism: Homo sapiens
Source: Harmonizome dataset CCLE Cell Line Gene Expression Profiles
Set type: cell line
Association: gene-cell line associations by differential expression of gene across cell lines
Measurement: gene expression by microarray

A immortal human esophagus-derived cell line cell that has the characteristics: Human cell line derived from esophageal cancer. Moderately differentiated squamous cell carcinoma. TKG0265(Deposited from Tohoku Univ.). (Cell Line Ontology, CLO_0051374)

High expression (253):
TSTD2, TRMO, FANCC, ABITRAM, ANKHD1, SLU7, ANP32B, STX17, TXN, STRAP, POLR2J4, KLK13, STATH, YEATS4, NAA35, IARS1, PHF2, OTULIN, REEP4, FAM120A, ERP44, ZNF189, NUP107, CNOT2, ESRRA,
DYRK2, AMDHD1, KLK10, INVS, HR, SPTLC1, SUGT1P3, PAX9, ELP1, CAND1, CORO2A, PTTG3P, ECPAS, ADH1C, NDUFA8, SAP30L, RAB21, ALG2, TOX4, ANKS6, CCT2, KRT77, RAB3IP, SLC71A2, METTL17,
ADH1A, KRT13, LHX6, IPPK, FRS2, NADSYN1, PPFIA1, ZFP3, GDPD2, NDUFAF4, UCP1, PTPDC1, ZNF510, ALDH3A1, PRR18, MYO3A, KRT4, ERMARD, RPTN, NMRAL2P, GPATCH2, FKTN, DUOX2, CCNB1IP1, IDH3A,
PPP6C, XPA, ATP10B, BICD2, RNF20, THBD, COA6, GCLC, MFAP3, LTO1, WBP11, SDCCAG8, PGAP4, RYR1, GALR2, DERA, IK, COQ3, ZNF219, AP5M1, ATP5F1B, PIGO, TRIB3, PTTG1, ADH7,
NDUFAF5, FGF19, IRAK1BP1, ANKH, PARL, TTC1, MRPL47, TMPRSS4, TMPRSS11D, EZHIP, KRT5, KRT1, RBM18, SLC60A1, SDHD, IRX4, ABCC5, MUC4, LY6D, RNF145, ZBTB43, MTRES1, INO80, FOXL2, SCGB1A1,
XPOT, TGM1, MAT2B, TMEM242, DEFB1, UBLCP1, DMRT2, SERPINB3, NUDCD2, ACAP2, UST, NOL8, AKR1C2, PARP2, HTRA3, WDR20, GSTM3, SENP8, SLC35E3, GBA2, SPRYD3, AKR1C1, UBE2D2, GCNT3, LYRM2,
PDCD10, SRXN1, TRDN, KLK11, SMC2, SPRR1A, BAG5, UNC5B, SACK1C, TMX2, ATP2A2, SOST, ATP11B, BCO2, HRG, BARX1, SOX13, NR2E1, SOX7, PITX1, CLDN8, SAXO6, HRK, OSTF1, UNC50,
CLCA2, POU2AF3, MRPL18, ANO1, FADD, TP63, FGFR3, AKIRIN2, FGFBP1, ZNF622, WRNIP1, FBXO30, DGKH, SOX15, ME1, INPPL1, RAB14, PIP4P1, EGFL6, COX5B, ZBED8, KLK8, DAB2IP, CCNB3, GLTP,
RABGAP1, FABP6, CTTN, RARG, SERPINB13, PURA, ARV1, NR1D1, TRIM35, KRT10, ZNF410, LTB4R, ZSCAN31, GPX2, TRIM29, SURF2, SMIM26, REPS1, RETREG1, C1orf53, CDC14B, FBXL4, OPA1, CEP104, PTH2R,
PKP1, PSEN1, MBD6, GOLGA1, FBXW4, REXO4, GSTP1, ISCA1, SGCG, STOML2, UBXN7, FZD10, LRP11, FAM120B, SEC61B, RARS2, LARP1, GGPS1, NDUFB5, TDRD7, MMAB, COX8A, IL20RA, DSG3, SPRR2A,
ZDHHC5, TSPAN7, NIPSNAP3A

Low expression (473):
DRC2, GRM5, CIMAP1C, SORCS1, LINC01547, GML, KCTD7, HAPLN1, NPY6RP, IL17A, GCM1, MMRN1, NAT2, LINC00471, VXN, UPP2, CELF5, SPMIP5, MEOX2, GRP, C10orf55, PCDHGC5, PLPPR5, DELEC1, VIT,
HTR1D, CCDC185, DEFA6, RXFP2, ADH6, SIRPB1, THAP8, SERPINA9, KLHL9, GNE, IRAG1, TTLL9, PGLYRP3, LOC100506431, POLI, SULT1C2, CLEC4D, MOG, DHH, RIBC2, VPS35L, MYPN, ENG, IL37, LOC100630918,
CFAP47, GPR62, NEUROD6, TM4SF4, LOC339666, SLC17A4, WFDC9, ISX, CCL18, HSD3B2, LINC00410, ARHGAP33, DGCR5, STAP1, LMO3, CASP14, ANKS1B, SPAG8, MGC34800, H4C4, MATN1, SLC25A5-AS1, GOSR2, CD300LF, LOC151760,
CMTM7, SMOC1, FABP2, KIF25-AS1, WFDC11, ADAM7, TNR, LOC440704, CUL7, WNT9B, TBATA, TTN, C1QTNF1, PMCHL1, CCDC13, CACNB1, FSTL4, GOLGA6L2, KCNE2, PRAMEF12, AIF1, EPB42, TREM1, GSG1, ACE,
CCR8, KRTAP3-1, ARHGAP9, FOCAD, OPN4, UNC5C, DCHS2, GFAP, AIRE, PSG2, CXCR5, STOML3, LILRA5, APOBR, ERVFRD-1, CELF4, IL16, SCRG1, SP7, DNAJC5G, RNF148, LKAAEAR1, VSTM4, TMEM174, KRTAP4-8,
HIVEP3, ZNF625, LOC100505841, RFPL1, SPATC1L, ADAMTSL1, LYL1, CYGB, ASL, TNMD, SLITRK1, GJB4, GRIK5, CLEC4G, LOC340074, SNAP25, DEFB132, SEC24B-AS1, SYNPO2L, CFAP299, SLC8A1, PCDHB9, HMGCS2, CRYGN, LOC100131655,
NOCT, TRIM55, CCL2, LOC100506929, OR10H2, TSNAXIP1, LGALS13, TNP2, RHOJ, LOC100507419, ZDHHC19, IQUB, DDX3Y, PECAM1, CHRND, SYT9, MMP8, CD180, C20orf96, SPMIP10, DCD, CD53, SHISA3, MTCL3, ZPBP,
KIF3C, ZNF80, CRB1, MAP7D2, IL31RA, SYNPO2, ATP1A4, POLN, POLH, RIT2, C2orf81, C1QTNF7, LOC285692, CCL21, SPATA4, ACTG1, CCNE1, TMEM50B, NFAM1, ERC2-IT1, TTLL1, PLIN5, LINC02860, LOC285593, GREB1,
COL6A6, WDR88, TRAV6, KRTAP4-5, CD19, LOC643355, CHFR, CRX, ARPP21, ST3GAL2, AGXT, PRLR, LOC100130502, CYP8B1, SON, VWA5B1, LOC284080, DNAJC28, KCNK3, MASP2, GPBAR1, THRSP, QPCTL, KLK4, CCL7,
LOC100505515, CALHM1, TTR, ARL10, VWA3A, NEU3, SLC30A8, WFIKKN2, LINC00261, CABP4, MYCN, TUBB, CHPF2, DNAI1, LOC285423, BSND, AJAP1, CFAP210, RBFOX1, TRIML1, DNTT, LOC100507506, CD2BP2, SLC15A3, CRIP3,
SMCR5, SEBOX, PCK1, NPR2, SPATA16, KCNQ1OT1, ALAS2, MAP6, AAK1, PRKCB, MS4A6E, NKD1, MMP19, LOC100272217, FLT4, AK5, LINC00460, ACCS, SRD5A2, TLR9, BPIFC, RBFOX3, HOXD-AS2, KCNN1, GRM7,
ANXA6, POLR3H, LACRT, GRM4, SLC28A1, LINC00163, HIF3A, MCHR2, KALRN, SLC25A41, FPR1, FITM1, SCGB2A2, AGTR2, SEC13, GHRL, ZNF846, CARHSP1, PASD1, LOC100505978, NTRK3, TPGS2, LOC731424, IGKC, ASB14,
TSPAN4, GATD1, CD4, NME3, KIR2DS4, GCG, TMEM150A, LOC728743, SPATA32, CALR, ACTB, FRMD1, NOP9, CCDC148, DNAJB8, CD1C, ADGRG5, SNED1, B4GALT7, ONECUT1, HYDIN, FAM135B, NLRP6, CHAD, RARRES2,
LOC100505592, SLC26A1, PODNL1, TMEM108, NAT16, SIGLEC8, S1PR2, CFAP45, DPPA2, HHIP, S100G, HAPLN4, LOC100506470, TM6SF2, KCNB2, PCDHGB6, FPR3, IGHV4-31, RELL2, GAB4, RP1, GPR88, DCC, FMNL1, CR2,
SPATA31E1, SERPINA3, KCNC1, DNAJC9-AS1, SGCD, PRRG3, EXOC3L2, FAM170B, POSTN, H4C6, TM4SF18, SLIRP-OT1, CD80, PCBP1-AS1, SACS-AS1, KRTAP4-7, KLHL3, P4HA3, THRAP3, ABI3, SIGLEC5, AMDHD2, DIPK2B, CALM3, PRR9,
VKORC1, OOSP2, SLC10A2, PLEKHG2, KRTAP2-4, ADAMTS19, MIR1915HG, RNASEH2C, C16orf95, AOC4P, CBX8, PRF1, KRT33B, NLRC4, C10orf90, LRP2BP, OR10H1, RADIL, GALR1, C8A, SLC1A7, ACSBG1, NCAM1, EDNRB, POU3F1,
CFAP221, WNT2, KCNK9, HHLA1, SULT2A1, PAMR1, SLC2A11, NLRP3, TMC2, KRTAP2-1, ABHD8, CACNA1C, C1orf105, TSC22D1-AS1, SVIP, GLYCTK, SLC7A13, SHBG, IRGQ, GPSM3, COL27A1, TAFA2, AQP5, TCF19, LOC51145,
RAX2, LOC100506175, PCDHGA1, TMEM130, ODAD1, MYL3, ZFP42, LY86-AS1, AOAH, LCA5L, BRSK1, KCNS1, APCS, CFAP96, TUBB1, CALCR, GDF5, DPPA5, RBFA, PIP, PRSS53, MTTP, GALP, SEC22B, ZNF575,
PCDH12, GCNT4, PLCD4, RRP36, CNIH2, ELANE, CDO1, CTSE, KCNE4, DAD1, PRSS54, HSDL1, SLITRK2, SPACA4, EBI3, SMPD3, LOC100506558, TTTY11, LOC100507530, IRGC, LIMD2, NHERF4, CD3E
